Set: KEGG_MEDICUS_REFERENCE_U4_U6_U5_SNRNP_FOMATION
Species: Homo sapiens
Database: MSigDB 2026.2.Hs, KEGG MEDICUS pathways
Description: Pathway Definition from KEGG: (U4snRNA+snu13+Sm)+(U6snRNA+LSm) == (PRPF3+RP9)+PRPF4+PRPF31 -> U4/U6snRNP == U5snRNP -> U4/U6-U5snRNP. U4/U6-U5 snRNP fomation. Pathway ID: N01969. Pathway type: Reference. Pathway class: nt06547 Spliceosome.
Exact source: N01969

Members (34):
DDX23, EFTUD2, LSM2, LSM3, LSM4, LSM5, LSM6, LSM7, LSM8, PRPF3, PRPF31, PRPF4, PRPF6, PRPF8, RNU4-1, RNU4-2, RNU5A-1, RNU5B-1, RNU6-1, RNU6-2, RNU6-8, RNU6-9, RP9, SNRNP200, SNRNP40,
SNRPB, SNRPD1, SNRPD2, SNRPD3, SNRPE, SNRPF, SNRPG, SNU13, TXNL4A
